Organism: Gallus gallus
Source: miEAA, miRBase Chromosomes mature

microRNAs (2):
gga-miR-12285-3p, gga-miR-12285-5p

microRNA set: KQ759550.1
